Pathway: 3-methylcrotonyl CoA carboxylase 1 deficiency pathway
Species: Rattus norvegicus
Database: Rat Genome Database Pathway Ontology annotations
Description: An inheritied condition resulting from alterations in the degradation of branched-chain amino acid due to defects in the alpha subunit of methylcrotonyl CoA carboxylase (MCCC1). MCCC is a biotin-requiring enzyme in the mitochondria.
Identifier: PW:0002576
Parent terms: is a inborn error of urea cycle pathway
Evidence codes: ISO sequence orthology

Genes annotated directly: ISO from SMPDB (30):
Dld, Aldh6a1, Mccc2, Auh, Acadm, Pcca, Bcat1, Acad8, Hmgcs2, Hsd17b10, Bckdhb, Echs1, Acads, Aldh2, Dbt, Acat1, Hmgcl, Mcee, Hibch, Abat, Ivd, Acaa2, Acadsb, Hibadh, Mccc1,
Bckdha, Aox1, Pccb, Oxct1, Mmut
